# protein adenylylation

Organism: Saccharomyces cerevisiae S288C
Source: Gene Ontology annotations
Aspect: biological process
Evidence codes: IDA direct assay

The addition of an adenylyl group (adenosine 5'-monophosphate; AMP) to a protein amino acid.

Genes annotated directly (1):
- FMP40 (Fmp40p): involved in, IDA PMID:30270044; IDA (part of cell redox homeostasis) PMID:30270044

Identifier: GO:0018117
Synonyms: protein adenylation; protein amino acid adenylylation; protein AMPylation
Parent terms: is a protein nucleotidylation
